TIZANIDINE HYDROCHLORIDE
Homo sapiens, DGIdb

Targets (4):
- ADRA2A (adrenoceptor alpha 2A): agonist; ChEMBL, GuideToPharmacology, TEND, TTD, TdgClinicalTrial
- ADRA2B (adrenoceptor alpha 2B): agonist; ChEMBL, GuideToPharmacology, TdgClinicalTrial
- ADRA2C (adrenoceptor alpha 2C): agonist; ChEMBL, TdgClinicalTrial
- AR (androgen receptor): DTC
